# chr3 52268278 52294308

Organism: Homo sapiens
Source: miEAA, miRBase Cluster precursor

microRNAs (2):
- hsa-mir-135a-1
- hsa-let-7g
